Gene list: ALK+ histiocytosis
Species: Homo sapiens
Database: Enrichr library Rare Diseases AutoRIF Gene Lists
Set type: genes associated with a disease
Resource: https://amp.pharm.mssm.edu/geneshot/

Genes (32):
- CD4 (CD4 molecule)
- MAP2K1 (mitogen-activated protein kinase kinase 1)
- EGFR (epidermal growth factor receptor)
- NTRK1 (neurotrophic receptor tyrosine kinase 1)
- BCL2 (BCL2 apoptosis regulator)
- NODAL (nodal growth differentiation factor)
- CD34 (CD34 molecule)
- ACVRL1 (activin A receptor like type 1)
- CD79A (CD79a molecule)
- SMARCB1 (SWI/SNF related BAF chromatin remodeling complex subunit B1)
- CD5 (CD5 molecule)
- TRPM2 (transient receptor potential cation channel subfamily M member 2)
- CD163 (CD163 molecule)
- BRAF (B-Raf proto-oncogene, serine/threonine kinase)
- DCT (dopachrome tautomerase)
- TPM3 (tropomyosin 3)
- SOX10 (SRY-box transcription factor 10)
- LCT (lactase)
- ARAF (A-Raf proto-oncogene, serine/threonine kinase)
- CD44 (CD44 molecule (IN blood group))
- MKI67 (marker of proliferation Ki-67)
- OLIG2 (oligodendrocyte transcription factor 2)
- CD1A (CD1a molecule)
- CD207 (CD207 molecule)
- CD68 (CD68 molecule)
- ALK (ALK receptor tyrosine kinase)
- EML4 (EMAP like 4)
- GFAP (glial fibrillary acidic protein)
- PAX5 (paired box 5)
- TNF (tumor necrosis factor)
- CD14 (CD14 molecule)
- ECD (ecdysoneless cell cycle regulator)
